Organism: Homo sapiens
Source: Harmonizome dataset GeneSigDB Published Gene Signatures
Set type: PubMedID
Association: gene-PubMedID associations by PubMedID of publication reporting gene signature
Measurement: association by data aggregation

Genes (208):
ABCC11, ABCG1, ACOX2, ACSL6, ACTR3B, AGR3, AHSA2P, AK3, AKR1C2, AKT1, ANXA2P1, APC, APC2, ARHGAP26, ARHGAP33, ARMC7, ATP13A1, BAMBI, BCAR3, BHLHE40, BOK, C12orf57, C19orf53, C1orf116, C1RL,
CACNA1C, CACNB3, CARS2, CCND1, CCNI, CCR10, CCT6A, CD9, CDC5L, CDKN1C, CEACAM6, CERCAM, CFD, CHCHD3, CHD5, CILP2, CLNS1A, CPB1, CPNE2, CTDSP1, DAB1, DBI, DCTN3, DCXR, DHRSX,
DIP2B, DMWD, DNAJC1, DNAJC4, DNAJC6, DNMT3A, DPH7, DUSP1, EHMT2, EIF4ENIF1, ELF3, EMX1, ENTREP3, ERBB4, EXOC3L1, FAABTP, FAM174C, FUBP1, GAS7, GCHFR, GDF15, GGTLC3, GNG4, GOLM1, GPX4,
GRSF1, GSG1L, HLX, HMG20B, HSD17B1, HSD17B12, HSD3B7, HTRA1, ID1, ID3, IFI44L, IFT25, ILK, IMP4, INO80B, ISOC2, KANK4, KIDINS220, KIF4A, KRT80, KSR2, LAMP2, LASP1, LDLRAD4, LGALS1,
LGALS3, LGALS3BP, LHX9, LRIG2, LYRM9, MAB21L1, MACF1, MAN1B1, MEIS2, METTL25, MGLL, MIPEP, MPND, MRPL28, MRPL38, MT1G, MUC19, MZT2A, NAV3, NCOR2, NDUFA13, NDUFB1, NECAP1, NELL2, NPTX1,
NTPCR, NUP205, NUSAP1, OLFM1, ORC4, PAXX, PCDH10, PCDHA6, PCMT1, PDHX, PDIA6, PEG10, PHLDA2, PIGC, PLEKHF1, PLK2, PNMA2, PPP1R7, PRELP, PRORP, PSME1, PTMA, RAB9B, RAC3, RALYL,
RHBDL3, RLIM, RNF130, RPL26, RPL31, RPL5, RPS27A, RPS3A, RRBP1, RTN1, RTN3, RUFY3, SAT1, SCD, SCGB1D2, SCGB2A2, SERINC3, SLC25A12, SMG8, SOWAHA, SPAG6, SPCS2, SQOR, SRCAP, SRSF2,
STMN3, SYNC, TAX1BP3, TCTN3, THAP7, THTPA, TIMM50, TM7SF2, TMSB4XP8, TNFRSF1A, TOM1L2, TPST1, TRAF4, TRIR, TSHZ1, TSPAN3, UNC5A, UQCRC2, USP21, VCF1, VGLL1, VMA12, WBP1L, WDR45, WDR46,
WDR81, WEE1, WWC1, XRCC5, ZC3H13, ZNF365, ZNF706, ZNRF1

Gene set: 19904269-ST1
Study: PMID:19904269
Link: http://genesigdb.org/genesigdb/signaturedetail.jsp?signatureId=19904269-ST1
